# heme binding

Organism: Arabidopsis thaliana
Source: Gene Ontology annotations
Aspect: molecular function
Evidence codes: IBA biological aspect of ancestor; IDA direct assay; IEA electronic annotation; ISS sequence or structural similarity

Binding to a heme, a compound composed of iron complexed in a porphyrin (tetrapyrrole) ring.

Genes annotated directly (15):
- AT3G03890 (FMN binding protein): enables, IDA PMID:33284325
- AT3G10130 (SOUL heme-binding family protein): enables, IDA PMID:32076429
- ATS1: enables, IDA PMID:16956885
- CYP97A3 (cytochrome P450, family 97, subfamily A, polypeptide 3): enables, IDA PMID:32513704; IEA
- G1 (transmembrane protein G1P-related 1): enables, IDA PMID:11069919; IEA; IBA
- HBP1 (SOUL heme-binding family protein): enables, IDA PMID:18846286; IDA PMID:22991161
- HBP5 (SOUL heme-binding family protein): enables, IDA PMID:22991161
- HO3 (heme oxygenase 3): enables, IDA PMID:19860740; IEA
- HO4 (heme oxygenase 4): enables, IDA PMID:19860740; IEA
- LUT1 (Cytochrome P450 superfamily protein): enables, IDA PMID:32513704; IEA
- SOUL-1 (SOUL heme-binding family protein): enables, IDA PMID:18846286; IDA PMID:22991161
- SOX (sulfite oxidase): enables, IBA
- TED4 (Plant heme oxygenase (decyclizing) family protein): enables, IDA PMID:19860740; IEA
- TSPO (TSPO(outer membrane tryptophan-rich sensory protein)-like protein): enables, IDA PMID:21317376
- ULI3 (Cysteine/Histidine-rich C1 domain family protein): enables, ISS PMID:12581316

Genes annotated directly: enables, IEA (352):
CYP94D1, CYP72A14, CYP76C2, CYP706A7, CYP71B6, AT5G66390, CYP72A7, CYP79B3, HPL1, AT1G68850, CYP71A15, CYP51G2, CPD, CYP71B26, CYP96A5, HB2, psbE, PRXR1, CYP705A23, CYP705A19, CYP71B34, CYP71A12, AT2G12190, CYP705A8, CYP86A7,
CYTC-1, CYP77A6, AT5G17820, UNE9, CYP98A9, AT2G38390, CYP71B29, AT4G26010, AOS, AT3G28200, GA3, AT2G18150, TT7, CYP71B24, CYP71A21, CYP705A18, AT5G36130, AT5G40150, CYP71B22, CYP71B31, TAPX, AT3G61035, CYP79B2, AT4G12334, AT4G30170,
AT1G14550, PRXCB, CYP82C2, AT1G30870, CYP82F1, AT4G36430, AT1G44970, AT1G05250, CYP71A19, CYP96A11, AT4G33870, CYP71A25, CYP86A4, CYP81F4, BR6OX1, AT3G32047, CYP71B23, AT5G51890, CYP706A5, SAPX, CYP83B1, CYP71B9, CYP705A28, CYP705A20, DWF4,
CYP71B37, AT4G37530, CYP96A12, PER4, ROT3, CYP71A16, AT5G47000, CYP706A1, CYP88A3, AT5G14130, AT5G15180, CYP718, APX2, CYP94C1, CYP705A30, CYP71A18, CYP81D3, CYP82G1, Prx37, AT2G38380, CYP712A1, CYP705A22, BR6OX2, CYP709B2, AT5G08250,
CYP705A5, CYP94B3, CYP711A1, CYP721A1, CYP716A2, CYP79A2, CYP702A2, CYP709B3, AT5G58400, CYP707A1, CYP51G1, NIA1, CCMFN2, CYP81K1, CYP71B12, CYP710A2, CYP71A27, CYP71B4, CYP93D1, CYP71A26, CYP705A13, CYP83A1, CYP86C2, AT3G32980, CYP712A2,
CYP86C1, AT3G44970, CYP96A3, CYP705A33, AT1G24110, CYP89A5, PAD3, cox1, BAS1, CYP87A2, CYP77B1, APX6, CYP71B21, CYP71B25, CYP707A3, CYP86A2, AT3G01190, CYP77A9, CYP706A4, CYP704B1, CYP706A3, ABCI4, AT3G27240, CYP722A1, CYP705A1,
KAO2, CYP89A6, AT1G73340, AT5G64110, CYP702A1, AT5G64100, CYP72A8, CYP82C3, AT1G58265, CYP81H1, AT4G31760, CYP71B13, CYP71B20, CYP89A7, CYP81D4, AT2G34060, CYP76G1, CYP716A1, CYP705A15, CYP715A1, AT5G58390, CYP71B11, AT4G33420, CYP78A8, CYP705A24,
AT3G50990, AT5G19890, CYP78A6, CYP96A4, CYP77A4, CYP98A8, AT5G24070, CYP94B1, APX5, CYP89A9, CYP96A15, CYP72A15, AT3G55840, CYP72A9, RHS19, CYP702A8, AT2G37130, CYP71B32, SIR, CYP96A1, CYP706A2, AT2G18980, CYP71B10, CYP76C3, CYP72A13,
AT5G06730, AT5G40810, AT4G37520, CYP72C1, CYP705A6, CYP98A3, CYP71B17, CYP71A22, CYP702A5, CYP76C7, CYP81D7, NIA2, RHS18, CYP81G1, CYP76C4, CYP71A23, CYP86C4, CYP71A13, PRX52, CYP71B3, RCI3, CYP71B35, CYP81D1, CYP708A2, CYP94B2,
CYP96A2, FAH1, AT3G17070, AT2G35380, AT1G77100, TL29, CYP96A8, CYP705A4, AT4G08780, CYP82C4, AT4G16270, CYP71A24, petA, CYP705A25, CYP78A10, CYP714A1, CYP79C1, ccsA, CYP71A14, PRXCA, AT3G03670, AT2G22420, CYP72A10, ABCI5, PER64,
AT4G25980, CYP71B7, CYP703A2, CYP708A1, CYP71A20, AT5G51900, APX1, CYP71A28, CYP71B5, CYP702A3, CYP81D6, CYP78A5, NIR1, HB1, CYP79F1, HSPRO2, PA2, CYP71B16, CYP76C1, CYP724A1, CYP71B14, CYP707A2, CYP86A8, AT5G39580, CYP702A6,
AT5G19880, CYP705A12, CYP81D11, CYP71B38, CYP79F2, AT1G49570, CYP86B1, CYP76C6, CYP710A3, AT3G49960, AT3G21770, AT1G71695, AT5G64120, CYP71B28, AT1G66540, GLB3, DOX1, CYP81D5, CYP705A21, CYP71B8, CYP735A2, CYP71B36, CYP714A2, AT3G62370, CYP71B2,
CYP710A1, AT3G42570, AT1G34510, CYP81F2, CYP89A2, CYP86C3, C4H, CYP90D1, CYP707A4, CYP91A2, CYP704A1, CYP705A2, CYP706A6, AT2G41480, CYP705A32, psbF, CYP709B1, CYP96A10, CYP704A2, CYP81D2, AT2G43480, ALPHA DOX2, CYP705A9, CYP81F3, CYP86A1,
CYP97B3, CYP705A27, CYTC-2, AT4G11290, AT2G39040, CYP96A13, CYP78A9, CYTC6A, CYP81K2, AT4G17690, CYP72A11, CYP94D2, CYP84A4, AT2G18140, APX3, CYP76C5, AT2G24800, CYP79C2, CYP89A3, CYP705A3, AT1G05240, CYP71B19, CYP710A4, CYP78A7, CYP708A3,
CYP735A1, CYP81D8

Genes annotated directly: enables, IEA; IBA (10):
CAT1 CB5LP RLF CB5-D CAT3 CAT2 CB5-E CB5-C CB5-B CB5-A

Shown not to apply (1):
- HO2 (heme oxygenase 2): enables, IDA PMID:19860740

Identifier: GO:0020037
Synonyms: haem binding
Parent terms: is a tetrapyrrole binding
